Organism: Homo sapiens
Source: DisGeNET, all sources
Class: Finding

Score 0.3 or more (1):
- IGSF1 (immunoglobulin superfamily member 1)

Score 0.1 to 0.3 (15):
AGA, AKT1, CLIC2, FMR1, GNAS, LHCGR, MECP2, NF1, PTEN, MED12, HUWE1, RBMX, ZDHHC9, UPF3B, ARX

Disease: Macroorchidism
UMLS: C1263023
